TTL (Homo sapiens): relations recorded in curated interaction databases

TTL interacts with ALOX15B (BioGRID) [PMID 35831314]; AMY1A (BioGRID) [PMID 33961781]; AMY1B (BioGRID) [PMID 33961781]; AMY1C (BioGRID) [PMID 33961781]; CST4 (BioGRID) [PMID 33961781]; ELAVL1 (BioGRID) [PMID 19322201]; GNA11 (BioGRID) [PMID 35831314]; IL17B (BioGRID) [PMID 33961781]; LCP1 (IntAct/BioGRID) [PMID 28514442, 33961781]; MARVELD2 (IntAct/BioGRID) [PMID 28514442, 33961781]; NXF1 (BioGRID) [PMID 22658674]; POMC (IntAct/BioGRID) [PMID 28514442, 33961781]; RCL1 (BioGRID) [PMID 33961781]; SLC2A1 (IntAct/BioGRID) [PMID 30021884]; SPMAP2 (BioGRID) [PMID 33961781]; TRIM67 (BioGRID) [PMID 36215168]; TSC22D4 (IntAct/BioGRID) [PMID 26186194, 28514442, 33961781]; TUBB4B (BioGRID) [PMID 35271311]; YTHDC1 (BioGRID) [PMID 35831314].